Set: LEM/LEM-like domain
Species: Homo sapiens
Database: Harmonizome dataset InterPro Predicted Protein Domain Annotations
Link: https://www.ebi.ac.uk/interpro/entry/IPR011015
Set type: protein domain
Association: protein-protein domain associations by sequence similarity to domain signatures
Measurement: association by computational motif search

Genes (7):
ANKLE1, ANKLE2, EMD, LEMD1, LEMD2, LEMD3, TMPO
